Organism: Homo sapiens
Source: Enrichr library Rummagene kinases
Set type: gene sets mined from supplementary tables of open-access papers
Resource: https://rummagene.com/

Genes (258):
BRIP1 PGR CDK6 RAB35 TENT5C FGF4 ARID1B JAK2 NOTCH2 KRAS MDM4 PIK3C2G FGF19 CDKN2A MITF CSF1R PTPRS NCOA3 TAP1 COP1 ATR BCL2L1 MGA CALR PNRC1
CXCR4 CCND3 ABL1 H1-2 FGFR1 CDH1 YAP1 BABAM1 KMT2D ERBB3 AXL AURKA ERBB2 CD276 INSR FGFR4 ARID2 IGF1R INPPL1 PTPRD DDR2 WHR1 BRAF MEF2B TBX3
KEAP1 BMPR1A NUF2 RIT1 IL7R AURKB DIS3 DUSP4 CRLF2 CD79A GNA11 GPS2 SDHB KNSTRN KDM6A PRDM1 MUTYH RHEB SDHD SESN3 AKT2 PLCG2 BRCA2 SPEN CCNE1
EZH2 IDH2 CARM1 KMT2A MDM2 SRC RAD51C VTCN1 ALOX12B DNMT3B H3C15 STAT5A PAK5 MYCLP1 MDC1 EPHA5 CHEK1 SOX2 GNAS RAD21 FOXO1 PDGFRA EIF1AY STK11 ZFHX3
CEBPA CDK12 CARD11 NSD3 PDCD1LG2 MYD88 CD79B BLM ERCC5 PAX5 TP53 JUN NSD1 PIK3CA H3-3A ERF AGO2 DAXX KDR NBN CIC DNMT1 NTRK1 JAK1 KDM5A
ELOC HNF1A GLI1 KIT BORCS8-MEF2B PIK3R2 DICER1 RAD52 SRSF2 PRDM14 SESN1 IKBKE BCOR ARAF BIRC3 MRE11 TERT GREM1 ETV6 TSC1 TEK NKX3-1 CD274 INHBA DROSHA
SMARCD1 CCND2 EIF1AX BCL2 MCL1 MAP2K1 SMARCB1 PARP1 RAD51 AXIN2 EED FGF3 MLH1 TP53BP1 CCND1 ARID5B FH EP300 IRF4 SUZ12 PMS2 RB1 RECQL4 SMARCA4 SMYD3
FOXP1 CDKN1A NFKBIA NF1 PIK3CD PHOX2B B2M SPRED1 MYOD1 LYN SOX9 ASXL1 PIM1 AKT3 H2BC5 MTOR PRKN H3C13 SOX17 PIK3CG RBM10 PDCD1 CDKN1B FYN NOTCH4
SMAD3 SDHC RECQL CDK4 PTPN11 UPF1 SDHAF2 CDKN2B PMAIP1 PPM1D MAPK1 APC GATA3 NTRK3 KMT2C PAK1 CBL RRAS2 ELF3 ATM BCL6 MYCL TAP2 ETV1 PTEN
SESN2 RNF43 ARID1A RTEL1 VEGFA PRKAR1A PREX2 STAT3 ERRFI1 NPM1 KMT5A H3-5 NKX2-1 CRKL IL10 E2F3 GSK3B RAC1 H3C2 H3C14 PPP2R1A TGFBR1 RAC2 WT1 XRCC2
RAD50 MALT1 RPS6KB2 PTP4A1 SDHA RICTOR JAK3 SMO

Set: PMC9540316-PCMR-35-369-s003.xlsx-H MSK-IMPACT CNA-Gene SIK1
Study: PMC9540316
